microRNA set: CAGCCAC
Species: Mus musculus
Database: miEAA, miRBase Seed family mature

microRNAs (2):
- mmu-miR-12185-3p
- mmu-miR-3058-5p
